GTPase binding
Canis lupus familiaris, Gene Ontology annotations

Binding to a GTPase, any enzyme that catalyzes the hydrolysis of GTP.

Identifier: GO:0051020
Parent terms: is a enzyme binding
Child terms with annotated genes: small GTPase binding (204)
Aspect: molecular function
Evidence codes: IBA biological aspect of ancestor; IEA electronic annotation

Genes annotated directly (2):
- LOC479761 (monocyte to macrophage differentiation factor 2): enables, IBA; IEA
- RASIP1 (Ras interacting protein 1): enables, IBA; IEA

Genes annotated directly: enables, IEA (16):
AMBRA1 ARHGAP19 ATG14 BNIP3 EPRS1 GNB2 GNB3 HSP90AA1 MARCHF5 POU4F1 PREB RASA1 RRAGC RRAGD STOML2 ULK1

Further genes annotated to more specific terms (203):
A0A8I3MFR5 A0A8I3ML67 A0A8I3NLX5 A0A8I3NQG6 A0A8I3RRF9 A0A8I3S2Q2 ABCA1 ALS2 ALS2CL ANKFY1 ANKRD27 AP3M1 ARHGAP1 ARHGAP44 ARHGDIB ARHGEF16 ARHGEF2 ATP6AP1 BICD1 BICDL2 C9orf72 CAV1 CCDC186 CDC42EP1 CDC42EP2
CDC42EP3 CDC42EP4 CDC42EP5 CDC42SE2 CHADL CHML CORO1C CSE1L CYFIP1 CYFIP2 CYRIA CYRIB DAAM1 DAAM2 DAPK3 DENND10 DENND1A DENND1B DENND5A DENND5B DEPDC5 DIAPH1 DIAPH2 DIAPH3 DOCK1
DOCK10 DOCK2 DOCK3 DOCK4 DOCK5 DOCK7 DRC4 DVL2 ECT2 EHBP1 EHD1 EVI5 EVI5L EXOC2 EXOC5 EXOC8 EXPH5 FGD1 FMNL1 FMNL2 FMNL3 GAPVD1 GARRE1 GGA1 GGA2
GGA3 GIT1 GIT2 GOLGA4 GOLGA5 GRTP1 HPS4 HPS6 IFT20 IPO11 IPO13 IPO5 IPO7 IPO8 IPO9 IQGAP1 IQGAP2 IQGAP3 KIF3B KNTC1 KPNB1 LRRK2 MICAL1 MICALL1 MICALL2
MLPH MTSS2 MYCBP2 MYO5B MYO9B MYRIP NCF2 NCKAP1 NDRG1 NGFR NOXA1 OCRL PDE6D PKN1 PKN2 PKN3 PLCE1 PLEKHG1 PLEKHG2 PLEKHG3 PPP6R1 PRKCH RAB11FIP1 RAB11FIP2 RAB11FIP3
RAB11FIP4 RAB11FIP5 RAB29 RAB8A RABGAP1 RABGAP1L RABGEF1 RAF1 RALBP1 RANBP10 RANBP17 RANGRF RAP1A RASSF1 RBSN RCC2 RGP1 RIC1 RILP RILPL1 RILPL2 RIMS1 RIMS2 RIMS3 RIMS4
RIN1 RIN2 RIN3 RINL RNF41 ROCK1 ROCK2 RPH3A RPH3AL RPTOR RTKN RUSC2 SGSM3 SH3BP4 SIKE1 SORL1 SRGAP1 SRGAP2 STRIP1 SYTL1 SYTL2 SYTL3 SYTL4 SYTL5 TBC1D10A
TBC1D10B TBC1D10C TBC1D12 TBC1D13 TBC1D2 TBC1D20 TBC1D21 TBC1D2B TBC1D30 TBC1D7 TMEM127 TNPO1 TNPO2 TNPO3 TRIP11 TSC2 USP6NL VPS9D1 WASF1 WDR44 WHAMM XPO1 XPO4 XPO5 XPO6
XPO7 XPOT YIPF2
